NFIA-related disorder
Caenorhabditis elegans, Alliance of Genome Resources disease annotations

A syndrome that has material basis in heterozygous mutation in the NFIA gene on chromosome 1p31 and that is characterized by macrocephaly, seizures, developmental delay, dysmorphic features, ventriculomegaly, and hypotonia.

Identifier: DOID:0060409
Synonyms: brain malformations with or without urinary tract defects; BRMUTD; NFIA-RELATED CONDITION
Parent terms: is a autosomal dominant disease; is a chromosomal deletion syndrome; is a Nervous System Malformations; is a Urinary Tract Abnormalities
Evidence codes: IEA electronic annotation

Associated genes (1):
- nfi-1 (Nuclear factor I family protein): implicated via orthology, IEA based on NFIA (Hsa)
